Organism: Homo sapiens
Source: Rat Genome Database disease ontology annotations
Evidence codes: EXP inferred from experiment; IAGP association of genotype and phenotype; ISS sequence or structural similarity

Genes annotated directly (7):
- SPAST (spastin): IAGP from ClinVar PMID:11015453
- SPG7 (SPG7 matrix AAA peptidase subunit, paraplegin): IAGP from ClinVar PMID:11478530
- ITGA2 (integrin subunit alpha 2): severity, IAGP PMID:14687991
- LOC130060983: IAGP from ClinVar PMID:15717695
- ITGA2B (integrin subunit alpha 2b): EXP from CTD; IAGP from ClinVar; IAGP from ClinVar PMID:10607701; 48 more
- EFCAB13-DT (EFCAB13 divergent transcript): IAGP from ClinVar PMID:25741868
- ITGB3 (integrin subunit beta 3): EXP from CTD PMID:1371279; IAGP from ClinVar; IAGP from ClinVar PMID:10233432; 43 more

Disease: Glanzmann thrombasthenia 1
A blood coagulation disease characterized by autosomal recessive inheritance of failure of platelet aggregation and absent or diminished clot retraction that has material basis in mutation in the ITGA2B or ITGB3 genes on chromosome 17q21.32.
Identifier: DOID:2219
Synonyms: BDPLT2; deficiency of GP 2b 3a complex; Glanzmann's thrombasthenia; Glanzmann thrombasthenia; Glanzmann Thrombasthenia, Type A; Glycoprotein Complex IIb IIIa, Deficiency Of
Parent terms: is a blood platelet disease; is a Inherited Blood Coagulation Disease
